# cardiovascular system disease

Organism: Xenopus laevis
Source: Alliance of Genome Resources disease annotations
Further genes annotated only to more specific terms: 1931
Evidence codes: IEA electronic annotation

A disease of anatomical entity which occurs in the blood, heart, blood vessels or the lymphatic system that passes nutrients (such as amino acids and electrolytes), gases, hormones, blood cells or lymph to and from cells in the body to help fight diseases and help stabilize body temperature and pH to maintain homeostasis.

Associated genes (55):
- adipoq.L (adiponectin, C1Q and collagen domain containing L homeolog): marker via orthology, IEA based on ADIPOQ (Hsa)
- adipoq.S (adiponectin, C1Q and collagen domain containing S homeolog): marker via orthology, IEA based on ADIPOQ (Hsa)
- agt.L (angiotensinogen L homeolog): implicated via orthology, IEA based on AGT (Hsa)
- agt.S (angiotensinogen S homeolog): implicated via orthology, IEA based on AGT (Hsa)
- apoa4.L (apolipoprotein A4 L homeolog): marker via orthology, IEA based on APOA4 (Hsa)
- apoa4.S (apolipoprotein A4 S homeolog): marker via orthology, IEA based on APOA4 (Hsa)
- apob.L (apolipoprotein B L homeolog): marker via orthology, IEA based on APOB (Hsa)
- apob.S (apolipoprotein B S homeolog): marker via orthology, IEA based on APOB (Hsa)
- cd40lg.L (CD40 ligand (TNF superfamily, member 5, hyper-IgM syndrome) L homeolog): marker via orthology, IEA based on CD40LG (Hsa)
- cd40lg.S (CD40 ligand (TNF superfamily, member 5, hyper-IgM syndrome) S homeolog): marker via orthology, IEA based on CD40LG (Hsa)
- cfh.L (complement factor H L homeolog): implicated via orthology, IEA based on CFH (Hsa)
- cfh.S (complement factor H S homeolog): implicated via orthology, IEA based on CFH (Hsa)
- crp.2.L (C-reactive protein, pentraxin-related, gene 2 L homeolog): marker via orthology, IEA based on CRP (Hsa)
- crp.2.S (C-reactive protein, pentraxin-related, gene 2 S homeolog): marker via orthology, IEA based on CRP (Hsa)
- crp.4.L (C-reactive protein, pentraxin-related, gene 4 L homeolog): marker via orthology, IEA based on CRP (Hsa)
- crp.L (C-reactive protein, pentraxin-related L homeolog): marker via orthology, IEA based on CRP (Hsa)
- ddah1.L (dimethylarginine dimethylaminohydrolase 1 L homeolog): implicated via orthology, IEA based on DDAH1 (Hsa)
- ddah1.S (dimethylarginine dimethylaminohydrolase 1 S homeolog): implicated via orthology, IEA based on DDAH1 (Hsa)
- dll4.L (delta-like 4 L homeolog): marker via orthology, IEA based on DLL4 (Hsa)
- dll4.S (delta-like 4 S homeolog): marker via orthology, IEA based on DLL4 (Hsa)
- enpp1.L (ectonucleotide pyrophosphatase/phosphodiesterase 1 L homeolog): implicated via orthology, IEA based on ENPP1 (Hsa)
- fgb.L (fibrinogen beta chain L homeolog): implicated via orthology, IEA based on FGB (Hsa)
- fgb.S (fibrinogen beta chain S homeolog): implicated via orthology, IEA based on FGB (Hsa)
- fto.L (FTO alpha-ketoglutarate dependent dioxygenase L homeolog): implicated via orthology, IEA based on FTO (Hsa)
- gipr.L (gastric inhibitory polypeptide receptor L homeolog): implicated via orthology, IEA based on GIPR (Hsa)
- gipr.S (gastric inhibitory polypeptide receptor S homeolog): implicated via orthology, IEA based on GIPR (Hsa)
- gpx1.L (glutathione peroxidase 1 L homeolog): implicated via orthology, IEA based on GPX1 (Hsa)
- gpx1.S (glutathione peroxidase 1 S homeolog): implicated via orthology, IEA based on GPX1 (Hsa)
- gpx3.L (glutathione peroxidase 3 L homeolog): marker via orthology, IEA based on GPX3 (Hsa)
- gpx3.S (glutathione peroxidase 3 S homeolog): marker via orthology, IEA based on GPX3 (Hsa)
- gstt1.L (glutathione S-transferase theta 1 L homeolog): implicated via orthology, IEA based on GSTT1 (Hsa)
- gys1.L (glycogen synthase 1 L homeolog): implicated via orthology, IEA based on GYS1 (Hsa)
- gys1.S (glycogen synthase 1 S homeolog): implicated via orthology, IEA based on GYS1 (Hsa)
- hspa1a.L (heat shock protein family A (Hsp70) member 1A L homeolog): marker via orthology, IEA based on HSPA1A (Hsa)
- hspa1a.S (heat shock protein family A (Hsp70) member 1A S homeolog): marker via orthology, IEA based on HSPA1A (Hsa)
- lipg.L (lipase, endothelial L homeolog): implicated via orthology, IEA based on LIPG (Hsa)
- lipg.S (lipase, endothelial S homeolog): implicated via orthology, IEA based on LIPG (Hsa)
- map2k1.L (mitogen-activated protein kinase kinase 1 L homeolog): implicated via orthology, IEA based on MAP2K1 (Hsa)
- map2k1.S (mitogen-activated protein kinase kinase 1 S homeolog): implicated via orthology, IEA based on MAP2K1 (Hsa)
- mpo.L (myeloperoxidase L homeolog): implicated via orthology, IEA based on MPO (Hsa)
- mpo.S (myeloperoxidase S homeolog): implicated via orthology, IEA based on MPO (Hsa)
- mthfr.L (methylenetetrahydrofolate reductase (NAD(P)H) L homeolog): implicated via orthology, IEA based on MTHFR (Hsa)
- mthfr.S (methylenetetrahydrofolate reductase (NAD(P)H) S homeolog): implicated via orthology, IEA based on MTHFR (Hsa)
- notch1.L (notch 1 receptor L homeolog): marker via orthology, IEA based on NOTCH1 (Hsa)
- notch1.S (notch 1 receptor S homeolog): marker via orthology, IEA based on NOTCH1 (Hsa)
- ppargc1a.L (PPARG coactivator 1 alpha L homeolog): implicated via orthology, IEA based on PPARGC1A (Hsa)
- ppargc1a.S (PPARG coactivator 1 alpha S homeolog): implicated via orthology, IEA based on PPARGC1A (Hsa)
- ptgs2.L (prostaglandin-endoperoxide synthase 2 L homeolog): implicated via orthology, IEA based on PTGS2 (Hsa)
- ptgs2.S (prostaglandin-endoperoxide synthase 2S homeolog): implicated via orthology, IEA based on PTGS2 (Hsa)
- tlr9.L (toll like receptor 9 L homeolog): implicated via orthology, IEA based on TLR9 (Hsa)
- ubr1.L (ubiquitin protein ligase E3 component n-recognin 1 L homeolog): implicated via orthology, IEA based on UBR1 (Hsa)
- xdh.L (xanthine dehydrogenase L homeolog): implicated via orthology, IEA based on XDH (Hsa)
- xdh.S (xanthine dehydrogenase S homeolog): implicated via orthology, IEA based on XDH (Hsa)
- zic3.L (Zic family member 3 L homeolog): implicated via orthology, IEA based on ZIC3 (Hsa)
- zic3.S (Zic family member 3 S homeolog): implicated via orthology, IEA based on ZIC3 (Hsa)

Identifier: DOID:1287
Synonyms: cardiovascular disease; cardiovascular diseases; disease of subdivision of hemolymphoid system
Parent terms: is a disease of anatomical entity
Child terms with annotated genes: autoimmune disease of cardiovascular system (96); cardiovascular organ benign neoplasm (83); heart disease (1223); cardiovascular cancer (53); vascular disease (1499); Cardiovascular Abnormalities (376)
